Organism: Homo sapiens
Source: DisGeNET, all sources
Class: Finding

Score 0.1 to 0.3 (23):
ATM, ATP7A, LYST, CTNS, DHCR7, FGFR3, MITF, MYO5A, PAH, RAB27A, SKIC2, SOX10, TYR, SKIC3, LPAR6, LAMTOR2, SLC45A2, EPG5, MLPH, KRT71, KRT74, KRT25, LIPH

Disease: Hypopigmentation of hair
UMLS: C3278401
